Trisomy 11
Homo sapiens, DisGeNET, all sources

UMLS: C0432409
Class: Congenital Abnormality

Score 0.1 to 0.3 (1):
KMT2A

Score below 0.1, mostly text-mined (16):
ALL1, CCND1, FANCB, IGF2, NTRK3, HRX, BCL2, BCR, CD6, ETV6, FLT3, KIT, MEN1, MYC, NPM1, TP53
